GO term: response to biotin
Species: Bos taurus
Database: Gene Ontology annotations
Description: Any process that results in a change in state or activity of a cell or an organism (in terms of movement, secretion, enzyme production, gene expression, etc.) as a result of a biotin stimulus.
Identifier: GO:0070781
Synonyms: response to Bios IIB; response to coenzyme R; response to vitamin B7; response to vitamin H
Parent terms: is a response to vitamin; is a response to nitrogen compound; is a response to oxygen-containing compound
Aspect: biological process
Evidence codes: IEA electronic annotation

Genes annotated directly (1):
- HLCS (holocarboxylase synthetase): involved in, IEA
